Organism: Gallus gallus
Source: Gene Ontology annotations
Aspect: molecular function
Evidence codes: IEA electronic annotation; ISS sequence or structural similarity

Genes annotated directly (2):
- PARP16 (poly(ADP-ribose) polymerase family member 16): enables, IEA
- PARP3 (poly(ADP-ribose) polymerase family member 3): enables, IEA; ISS

GO term: NAD+-protein-lysine ADP-ribosyltransferase activity
Catalysis of the reaction: L-lysyl-[protein] + NAD+ = H+ + N(6)-(ADP-D-ribosyl)-L-lysyl-[protein] + nicotinamide.
Identifier: GO:0140804
Parent terms: is a NAD+-protein mono-ADP-ribosyltransferase activity
